Organism: Homo sapiens
Source: ChEA3, ARCHS4 co-expression library
Content: the 300 genes whose expression follows the factor's most closely across public RNA-seq samples

Co-expressed genes (300):
TRAF1, NFKB2, TNIP1, IL1B, CD274, SLAMF7, RNF19B, PIM3, SOCS3, TNF, ICAM1, EHD1, CCR5, ACOD1, AMPD3, CD80, SRC, DUSP5, PFKFB3, TNIP3, LCP2, RELB, IL1A, IL1RN, CD40,
PLAUR, TNFRSF1B, BCL2A1, GPR132, TICAM1, EMILIN2, KDM6B, IRAK2, PTGS2, STAT5A, SOD2, MSC, PIK3R5, RAPGEF1, ADORA2A, IL6, IFIH1, CD83, USP12, TNFAIP8, NINJ1, LYN, MYO1G, IL10RA, ATP13A3,
OAS2, LILRB2, INSIG1, NFKBIE, GPR84, ZC3H12A, SLC15A3, PTPN1, PLEK, SLC43A3, PILRA, DRAM1, SLC2A6, BCL3, LILRB1, CD68, HLA-DRB1, IL27, SQOR, CXCL8, REL, SLAMF1, ZNFX1, GBP2, TRIM25,
MX2, IL4I1, LCP1, TRAF3, LILRB4, TLR2, SBNO2, MAP3K8, GRAMD1A, CTSZ, TFEC, NR4A3, MAN2B1, FNBP1, TAP1, ELF4, MYO9B, GBP1, B4GALT5, RFTN1, AQP9, ACSL1, TNFAIP2, SGPP2, SAMSN1,
SLC43A2, NIPAL4, FOSL2, PPIF, IL4R, CSRNP1, EPSTI1, MX1, STX11, CEBPB, EBI3, ARHGAP31, HCK, CD48, LGALS9, STAT6, SERPINB2, DOT1L, PPP1R18, HIVEP2, BIRC3, SAMD9L, IER3, IFIT3, PLEKHO2,
SLC39A8, NFKBIA, IRF5, IL15RA, PIK3AP1, LAPTM5, TNFSF9, ETV3, MAPKAPK2, CD86, CCR1, HLA-DQB1, CD53, DENND5A, IFI30, FLVCR2, DOCK2, N4BP1, DHX58, ABTB2, LHFPL2, TNFAIP3, BATF, PPTC7, NAMPT,
LAP3, CMPK2, SNX9, TAP2, NCF2, HLA-A, RNF144B, CXCL3, ZNRF2, LACTB, CHMP4B, RSAD2, RASSF5, SRGN, CYTH1, DOCK10, SIGLEC1, ARHGEF2, PRKCD, LPXN, IRF7, BACH1, FBRS, CLEC5A, GK,
SERPINB8, GCH1, STK10, HCLS1, SPHK1, APOL3, CCRL2, TNFRSF14, MCOLN2, TYROBP, PI4K2B, IER5, RAB35, IFNGR2, DDX60L, OAS3, SLC7A11, IRF4, SIRPA, EDEM1, METRNL, GRN, TNFSF14, HLX, SMCR8,
MBD2, ADGRE2, PSTPIP2, PARP14, IRF8, RAB7B, MGAT1, PARP12, CCL3, MSN, LY75, KCNN4, IL6R, NLRP3, FMNL3, FMNL1, HLA-DRA, LITAF, PTPRJ, TRIP10, CTSS, TYMP, CD300E, CYBB, NAMPTP1,
AHR, IFI44, TLR4, UBE2Z, RHOG, MDFIC, SIGLEC9, CLEC4E, CFLAR, VAV1, CD44, PML, FCER1G, STAT1, C5AR1, HLA-DPA1, CHST11, MTF1, IFI35, OGFR, ZNF267, MAP2K3, STK40, HELZ2, GMIP,
SOCS1, NFKBIZ, FERMT3, CD4, PELI1, VASP, EHD4, PLEKHO1, MAFG, LILRA3, MCL1, NRROS, ARID5A, PSAP, NIBAN1, ETS2, KLF13, PLEKHM2, CASP1, MPEG1, PPP1R15B, CYTIP, MS4A7, OSCAR, PLA2G7,
FPR3, UNC93B1, ITGAX, TOM1, FNIP2, NBN, GPR31, PTK2B, CREG1, SH2B3, ACTR3, PTPN6, USP18, NR3C1, OAS1, RELT, CRTC2, HLA-DPB1, BCL2, KMO, CYLD, WARS1, CCL3L3, TLR8, MLLT6

Transcription factor: NFKB1 (nuclear factor kappa B subunit 1)
